Organism: Drosophila melanogaster
Source: FlyEnrichr library GO Biological Process 2018
Set type: genes annotated to a Gene Ontology biological process

Genes (93):
aurB Tao Pka-C1 Src42A Gprk1 Ptpmeg2 ninaC Cdk7 Pink1 CG17528 gskt msn Wee1 Gcn2 Cdk9 InR Nek2 Srpk79D Alk dop aPKC dco Mps1 aurA Slik
Ire1 Ptp61F mbt Nuak gek Drak Ilk Pitslre hep Ddr Prp4k mei-41 CkIIbeta2 Snrk CG42366 Madm put FER PKD PhKgamma S6kII Pka-C2 Dyrk2 CG5790 CG13850
gwl JIL-1 borr CG31145 wts CG11099 polo SAK Asator Taf1 LIMK1 mrn Mkk4 Rok sqa Gprk2 trc Pak3 mTor tor Cdk1 Cdk8 Bub1 CG9222 CkIIbeta Doa
Tcs5 Ror GckIII Csk CG7236 lok CG12069 Pkn CG3008 CG32944 Cam Pka-C3 Cdk2 Dref Takl2 Cdk4 Cdk5

Set: Pvr
